Organism: Sus scrofa
Source: Gene Ontology annotations
Aspect: biological process
Evidence codes: IBA biological aspect of ancestor; IDA direct assay; IEA electronic annotation; ISS sequence or structural similarity

Genes annotated directly (8):
- PLA2G1B (phospholipase A2 group IB): acts upstream of, IDA PMID:15528384; IDA PMID:16005851
- IGF1 (insulin like growth factor 1): involved in, ISS
- TGFA (transforming growth factor alpha): acts upstream of, ISS
- MOS (MOS proto-oncogene, serine/threonine kinase): involved in, ISS (happens during female meiotic nuclear division); ISS (happens during female meiotic nuclear division; has input UniProtKB:Q63844; has input UniProtKB:P63085); IBA; IEA
- SOD1 (superoxide dismutase 1): acts upstream of or within, ISS
- EGF (epidermal growth factor): involved in, IBA; IEA; ISS
- LAMTOR1 (late endosomal/lysosomal adaptor, MAPK and MTOR activator 1): involved in, IEA; IBA
- CARTPT (CART prepropeptide): involved in, IEA | acts upstream of, ISS

Genes annotated directly: involved in, IEA (60):
TGFB1, PDGFB, HGF, EDN1, THPO, GRM1, RET, RAF1, DRD4, FGFR2, DHX33, ADRA2A, IQGAP1, JCAD, BMP2, IL1RAP, ROBO1, SHC1, WWC1, WNT5A, CAV2, DAB2IP, ERP29, LOC100158069, MAP3K7,
ADRA1B, TNFSF11, EPGN, ADRA2C, PECAM1, ALOX12B, IL6, RYK, SLCO3A1, FZD7, KIT, GPER1, LAPTM5, INAVA, TNF, GADD45G, NKD1, CD74, CD81, MAP2K7, AVPR1B, FGFR3, EPHA8, ADRA1A, ZNF622,
PLCG2, TAOK2, INS, MAP4K1, LRRK2, GSDME, KDR, CD40, RASGRF1, GRM4

Genes annotated directly: involved in, ISS; IEA (4):
PPIA LEP F2R TLR9

Genes annotated directly: involved in, IBA; IEA (7):
- FGFR1 (fibroblast growth factor receptor 1)
- FLT1 (fms related receptor tyrosine kinase 1)
- GPR37 (G protein-coupled receptor 37)
- GPR37L1 (G protein-coupled receptor 37 like 1)
- TEK (TEK receptor tyrosine kinase)
- FGF10 (fibroblast growth factor 10)
- ERBB2 (erb-b2 receptor tyrosine kinase 2)

Genes annotated directly: involved in, IBA (25):
FGF20, FGF7, F1SCI4, FGF5, FGF16, EGFR, FGF17, TRAF7, FGF4, FGF19, FGF18, IGF2, FGF22, FGF3, FGF2, FGF1, FLT4, FGF6, BCAR3, FGF23, IL11, ERBB3, ERBB4, FGF9, AVPI1

Genes annotated directly: involved in, IEA; ISS (4):
ADRB2, ADRB3, VEGFA, GHRL

Further genes annotated to more specific terms (137):
RIPK1 CHI3L1 LOC100620540 SH3RF2 SPRY2 NODAL RAMP3 SLAMF1 PTPN11 UNC5CL NGF GPR183 RELL1 ACKR3 MID1 SH3RF3 OR2AT4 PRXL2C MC5R TAOK3 CSF2 NOX4 SRC DKK1 HTR2B
MBIP TNFRSF19 NTRK1 MAP4K2 WNT7A MAP2K1 IL26 TRAF4 MTURN C5AR1 DUSP22 PHB1 NPS MAP3K11 PLA2G5 CCL19 TRAF6 ALKAL1 EDAR PDGFD RNF13 FGG PJA2 TNFRSF11A PYCARD
F2RL1 PTPN22 MFHAS1 SAA2 ARHGEF2 DVL3 FGFR4 DSC2 GPR55 CHRNA7 FSHR ARHGAP8 SEMA4C APOE FERMT2 CCN2 ALOX15 PDE8B PIK3R5 PDGFRB MT3 MAPK8IP1 AXIN1 PDCD10 CRKL
ADCYAP1 APP HIPK2 MAP3K10 SEMA7A FZD10 PRKD2 ERN2 XIAP TIRAP PTPRC DVL2 HAVCR2 MIF MAPK3 SH3RF1 SPHK1 CCL3L1 TREM2 WNT16 ARRB2 NOTCH1 TNIK NPSR1 KLHDC10
PDGFC TLR3 CD44 OPRM1 TGFB2 AGER PTK2B GCG CCR1 ERN1 ICAM1 MAP3K12 NRP1 RASSF2 CSF1R GAREM1 ADAM17 CALCR HTR2C RAPGEF2 DNAJC27 RELL2 HAND2 GADD45A DUSP15
TAOK1 MAP3K5 SCIMP MAP3K4 ARRB1 ALKAL2 PLA2G2A LOC100152566 PDGFRA EPHA4 HTR2A PDE8A

GO term: positive regulation of MAPK cascade
Any process that activates or increases the frequency, rate or extent of signal transduction mediated by the MAPK cascade.
Identifier: GO:0043410
Synonyms: positive regulation of MAP kinase cascade; positive regulation of MAP kinase kinase kinase cascade; positive regulation of MAPKKK cascade; positive regulation of mitogen activated protein kinase kinase kinase cascade; positive regulation of mitogen-activated protein kinase cascade; positive regulation of mitogen-activated protein kinase kinase kinase cascade
Parent terms: is a regulation of MAPK cascade; is a positive regulation of intracellular signal transduction
Regulates: positively regulates MAPK cascade
Child terms with annotated genes: positive regulation of stress-activated MAPK cascade (11); positive regulation of MAP kinase activity (1); positive regulation of JNK cascade (57); positive regulation of ERK1 and ERK2 cascade (109); positive regulation of ERK5 cascade (2); positive regulation of p38MAPK cascade (13)
